E2F4 (Homo sapiens): relations recorded in MSigDB transcription factor motif sets

E2F4 controls expression of ACBD6; ACO2; ADAMTS2; AK2; ALDH6A1; AP1S1; AP4M1; APH1A; APPL1; ARHGAP11A; ARHGAP6; ARID4A; ASXL2; ATAD2; ATAD5; ATF5; BRME1; BRMS1L; BRPF1; CAND1; CASP8AP2; CBX3; CCNT1; CDC20B; CDC25A [PMID 7623816, 8700224, 10373518, 10454584, 17531812, 23240008].
E2F4 controls expression of CDC5L; CDC6 [PMID 9520412, 9778043, 17531812]; CDCA7; CDK1 [PMID 7623816, 7929342, 9192872, 10766737, 11959842, 15510213]; CLSPN; CNOT9; CORT; CTDSPL2; DCK; DCTPP1; DLG3; DMD; DNAJC5G; DNAJC9; DNMT1; E2F1 [PMID 7958836, 7958837, 9192872, 9724731, 10766737, 11418595 and 9 more]; E2F3; E2F7; E2F8; EED; EFNA5; EHBP1; EIF1AX; EIF4A1; EMSY.
E2F4 controls expression of EPHB1; EZH2; FANCC; FANCD2; FANCG; FBXO5; FHOD1; FIZ1; FKBP5; FMO4; GABRB3; GAPDH; GATA1; GEN1; GINS3; GLRA3; GMNN; GNL3; GON7; GPBP1; GPRC5B; GRIA4; GSPT1; H2AC12; H2AZ1.
E2F4 controls expression of H2AZ2; H2BC12; H3C1; H4C1; HCN3; HIRA; HMGA1; HMGXB4; HNRNPA2B1; HNRNPD; HNRNPR; HNRNPUL1; HOXC10; HS6ST3; ID3; IL4I1; ILF3; ING3; IPO7; JADE1; JADE2; KANSL3; KBTBD6; KBTBD7; KCNA6.
E2F4 controls expression of KCNS2; KIAA0825; KLF4; KMT5A; LHX5; LIG1; LUC7L3; MAP3K7; MAPK6; MAPT; MAT2A; MAZ; MCM2; MCM3; MCM4; MCM6; MCM7; MCM8; MCMBP; MDGA1; MEPCE; MRPL40; MSH2; MSH5; MTF2.
E2F4 controls expression of MXD3; MYC [PMID 1630819, 2524830, 3045126, 3677090, 9671459, 9727977 and 20 more]; MYH10; NABP2; NASP; NCL; NELL2; NFATC2IP; NIPBL; NOLC1; NPR3; NR6A1; NRK; NUFIP2; NUP62; OLFML3; ONECUT1; OTUD7B; PAN2; PAPOLG; PAQR4; PAX6; PBRM1; PCIF1; PCLAF.
E2F4 controls expression of PCNA [PMID 7623816, 8050359, 12782299]; PCSK1; PEG3; PHC1; PHF5A; PIM1; PKMYT1; PLAGL1; PODN; POLA1; POLD1; POLD3; POLE2; POLE4; POLR1G; POLR2A; POU4F1; PPIG; PPM1D; PRKDC; PRP4K; PRPS1; PRPS2; PTMA; RANBP1.
E2F4 controls expression of RASAL2; RAVER1; RBBP7; RBL1 [PMID 17531812]; RET; RIBC1; RMI2; RPS20; RPS6KA5; RRM2; RTBDN; SASS6; SEMA6A; SEZ6; SLC25A14; SLC9A5; SLC9A7; SLCO3A1; SLITRK4; SMAD6; SMC1A; SMC3; SMC6; SNRPD1; SOAT1.
E2F4 controls expression of SP3; SPINK5; SPTB; SRSF1; SRSF7; STAG1; STAG2; STK35; STMN1; STT3B; SUMO1; SUV39H1; SYNCRIP; SYNGR4; TAOK1; TAOK2; TBX6; TFAP4; THAP8; TIGAR; TLE3; TMEM108; TMEM143; TMEM187; TMPO.
E2F4 controls expression of TOPBP1; TRA2B; TRIM39; TRMT13; TRMT2A; TRMT6; TYRO3; UBR7; UGGT1; UNG; USP37; VCAN; WBP2NL; WDR62; YBX2; YTHDC1; ZBTB25; ZBTB4; ZCCHC8; ZCWPW1; ZIM2; ZNF362; ZNF367; ZNF503; ZNF524.
E2F4 controls expression of ZNF565; ZNF644; ZNF687; ZSWIM9.
E2F4 has its expression controlled by ELK1; GABPB1; GTF3A; MAF; NR3C1; PITX2; TFCP2.